# MP_INCREASED_EYE_ANTERIOR_CHAMBER_DEPTH

Organism: Mus musculus
Source: MSigDB 2026.2.Mm, Mammalian Phenotype Ontology

increased distance between the iris and the cornea at the center plane (maximum distance) of the eye anterior chamber compared to controls

Members (8):
Zfp469 Fgf9 Tdrd7 Wdr45 Col8a1 Sh3pxd2b Bcar3 Egr1

Exact source: MP:0031213
